# osteopetrosis

Organism: Homo sapiens
Source: Harmonizome dataset DISEASES Text-mining Gene-Disease Association Evidence Scores
Set type: disease
Association: gene-disease associations from automated text-mining of biomedical literature
Measurement: association by text-mining

An osteosclerosis that has_material_basis_in lack of bone resorption which results_in abnormally hard and brittle bones. (Human Disease Ontology, DOID_13533)

Genes (165):
CLCN7, TCIRG1, OSTM1, CA2, ATP6V0A2, MIR4315-1, MIR4315-2, CSF1, CTSK, SNX10, ADO, TNFSF11, ACP3, DNAH8, TYROBP, TNFRSF11B, SLC4A2, CCDC154, MITF, ATP12A, ATP4A, BGLAP, TNFRSF11A, NFATC1, SRC,
DCSTAMP, SIGLEC15, CSF1R, ALPG, ALPP, ALPL, FERMT3, ATP6V0A1, ALYREF, CLCN3, TRAF6, PTH, LRP5, FOS, MSX2, ATP6V0C, RGS10, OSCAR, CSK, CALCA, GBP4, TFEC, ACP5, IKBKG, FERMT2,
NFAT5, SLC9B2, FOSL1, SOST, RPL12, TSPAN16, FERMT1, ATP6V1B1, PLEK, NFIA, DEFB105B, SEBOX, RUNX2, RPS19BP1, EXTL2, SP7, AACS, S1PR2, ANKH, SLC9A3, MSX1, SPI1, LRRK1, GC, TRAPPC10,
S1PR1, BSND, SWAP70, IHH, RUBCN, FYN, PTHLH, GPNMB, BMP2, SLC4A3, SPP1, JDP2, TFEB, CSF2, SLC4A4, HIVEP3, ITGB5, GAB2, WWP1, EDARADD, NFIB, SERPINE2, SLC9A2, TNF, TGM5,
DMP1, NHERF2, KL, UVRAG, KLRA1P, SLC9A5, CA4, AMELY, PIGA, LIM2, SLC29A3, CALCR, SLC9A9, SLC4A1, TLN1, ATP6AP1, ATP6V0A4, AMELX, NFIC, AMBN, NFIX, CRTAP, ARHGEF1, TREM2, PPA1,
MBTPS1, VDR, P3H1, GATA2, ACP2, LCP2, TFE3, COL1A1, SPHK1, PCSK2, CLCN6, WRAP73, SLC26A6, BLNK, ARF1, PTPN11, VAV3, CLIC1, TMEM51, ZP3, GMPS, SLC9A6, NFATC2, COL1A2, CTSS,
VAMP2, ANO5, SH3BP2, YES1, KHDRBS3, FGFR3, CA14, HLA-A, CBL, PREB, ACVR1, SLC9A1, RPS6KA1, PPIB, PTPN6
